Organism: Homo sapiens
Source: Enrichr library Rare Diseases AutoRIF ARCHS4 Predictions
Set type: genes associated with a disease
Resource: https://amp.pharm.mssm.edu/geneshot/

Genes (200):
ABCA7, ABTB1, ADAM8, ADCY7, ADGRE5, AKNA, ALOX5, ANAPC2, ANXA11, AP5B1, APBB1IP, APOBR, ARAP1, ARHGAP27, ARHGAP30, ARHGAP4, ARHGAP45, ARHGAP9, ARHGEF1, ARHGEF2, ARID5A, ARRB2, ATP2A3, BCL3, CARMIL2,
CCDC88B, CD37, CD4, CD48, CD53, CDC42SE1, CLASRP, CORO1A, CORO7, CRTC2, CSF2RB, CSK, CTDSP1, CTSH, CYBA, CYTH1, CYTH4, DENND1C, DENND4B, DNM2, DOCK2, DOK3, EFHD2, EHBP1L1, EHD1,
ELF4, ELL, EML3, FAM53B, FBRS, FCGRT, FGR, FMNL1, GAK, GBP2, GMIP, GNAI2, GPSM3, GRK2, GRK6, GRN, HCK, HCLS1, HLA-A, HLA-B, HLA-C, HLA-DMB, HLA-DPB1, HLA-DQB1, HLA-DRB1,
HLA-DRB3, HLA-E, ICAM3, IKZF1, IL10RA, IL16, IL4R, INPP5D, IRF1, IRF5, IRF9, ISY1-RAB43, ITGAX, JAK3, KCNQ1, KHNYN, KLF13, LAPTM5, LCP1, LCP2, LGALS9, LILRB2, LILRB3, LITAF, LRCH4,
LSP1, LYN, MAN2B1, MAPKAPK2, MGAT1, MLLT6, MOB3A, MX2, MYD88, MYO1F, MYO1G, MYO9B, NADK, NBEAL2, NCF1, NCF1B, NCF1C, NCF2, NCKAP1L, NFKB1, NFKB2, NINJ1, NLRC5, NOD2, OGFR,
OSCAR, PARP10, PARVG, PBX2, PIK3CD, PIK3R5, PILRA, PIM3, PLCB2, PLEKHO1, PLEKHO2, PPM1M, PPP1R18, PPP6R1, PRKCD, PSD4, PTK2B, PTPN6, RAC2, RAPGEF1, RASAL3, RASSF5, RELB, RHOG, RIN3,
RPS6KA1, RUNX3, SASH3, SBNO2, SECTM1, SELPLG, SEPTIN9, SH3BP1, SHKBP1, SIPA1, SIRPA, SLC15A3, SMAP2, SPI1, STAT5A, STAT6, STK40, STX11, STXBP2, SUN2, TAP1, TBC1D2B, TCIRG1, TEP1, TFEB,
TGFB1, THEMIS2, TMC6, TMC8, TMEM127, TMEM259, TNFRSF14, TNFRSF1B, TNIP1, TRAF1, TRAPPC14, TRIM25, TYK2, TYMP, UBA7, UBALD2, UNC13D, UNC93B1, USF2, VASP, VSIR, WAS, WIPF1, XXBAC-BPG246D15.9, ZDHHC18

Gene set: Felty's syndrome
